# Human adenovirus 22 DNA binding protein (gene: E2A)

Organism: Homo sapiens
Source: Enrichr library Virus-Host PPI P-HIPSTer 2020
Set type: human proteins that interact, or are predicted to interact, with a virus or viral protein
Resource: http://phipster.org/

Genes (28):
TRIM28, BAG3, CDK2, UBD, EP300, H2AC11, APP, H4C1, H2BC21, ESR1, CHERP, UBC, YWHAB, YWHAZ, YWHAG, YWHAE, TCERG1, SFN, HLA-C, YWHAQ, CTNNB1, PRPF40A, H2AC4, NPM1, YWHAH,
H2AC7, GRB2, FN1
